Transcription factor: CAMTA2 (calmodulin binding transcription activator 2)
Species: Homo sapiens
Database: ChEA3 tissue library, other lower GI
Content: genes co-expressed with the factor in samples of this tissue

Co-expressed genes (300):
ARHGDIA, RIPOR1, DLGAP4, HGS, SORBS3, UBE2I, MED15, PXN, CYB5R3, MGRN1, SHISA5, BET1L, RAB1B, SLC4A2, SZRD1, VPS9D1, MYADM, PLEKHM2, HLA-C, NUCB1, ATG9A, VPS51, GRAMD1A, PRMT2IP, TCIRG1,
EEIG1, TRIOBP, TRAF7, WDTC1, PCBP1, ILK, ATXN7L3, ATN1, SLC9A1, RBCK1, ENG, TNS2, MYO1C, ZSWIM8, UNC45A, RAB5C, WDR81, DENND2B, PTPN23, GAA, TLE5, SLC39A13, ARAF, KCTD11, ST6GALNAC6,
EML3, PFN1, ATOSB, CLPTM1, GSK3A, LGALS3BP, SDF4, GDI1, DAPK3, UBE2L3, FOXK2, KLC2, SMPD1, RPS6KB2, NSMF, TNFRSF1A, RNF40, DCTN1, RNF126, CTSD, SCAMP2, PSMF1, CDIPT, AP2M1, CTDNEP1,
MBD6, PNPLA6, RAB43, CLCN7, USP20, MLF2, CD99, WBP2, CARS1, ARHGAP1, TSC22D4, SYVN1, BAG6, DEF8, RNF26, CNPPD1, BCAR1, ZNF598, VAT1, BAG3, RITA1, USF2, FBXL19, JMJD8, CAPN1,
HPS1, PPP1R9B, SIDT2, DNAJB2, MGAT1, BCL9L, FBXO31, FLYWCH1, EDC4, PML, SELENON, DNAJC5, TP53I13, PRPF31, P4HB, CAPN15, DNAJB12, AK1, DGCR2, HLA-A, NCLN, AP5Z1, SLC25A22, MTA1, PODN,
DEXI, PIGT, FLOT1, CAPZB, AMPD2, MEF2D, EVI5L, STRN4, RCC1L, CFL1, ZFP41, REXO1, FBLIM1, TEPSIN, TPCN1, ZBTB45, ARF1, CIC, PLA2G15, TMEM115, MAZ, RAB11B, TRIP10, ABCD1, CHMP1A,
PLXNB2, SLC44A2, PIP5K1C, HELZ2, HEXA, ERF, BSG, CDR2L, MRPS2, TMEM259, SLC35C1, WDR24, CLUH, PITPNM1, PPP2R5B, NACC1, OTUD5, NECTIN2, NAA60, GRN, OS9, TMEM250, RNF123, UCKL1, CLASRP,
SARS1, MAPK7, OPLAH, EMD, MKNK2, AGAP2, PPP6R1, ULK1, CRAT, PPARD, CIZ1, PPP1R12C, CRTC2, ABHD4, ZYX, GUK1, BLCAP, DVL1, EIF6, LMOD1, TFE3, FBLN1, SPNS1, ZNF205, TMEM214,
WIZ, FHIP2B, MAPK3, TMEM94, ATG2A, GPAA1, GTF3C5, GIT1, SHC1, PHKG2, IDUA, FKBP8, MAP7D1, TMEM109, CLSTN1, MNT, LMF2, RUSC1, COQ9, HSPB6, FBRS, NPR1, XYLT2, TUBA1C, CTNS,
SETD1A, ZNF768, CHPF, TOM1, TKT, ATP6V0C, ZNF316, EPN1, MEPCE, SH3GL1, MYPOP, ALDH3B1, FASN, CD63, CARM1, EHD2, PNPLA2, GRHPR, MAF1, GNAI2, PRR12, SCAP, GPR108, C11orf24, PYGB,
OGFR, ZBED1, ABTB1, POLDIP2, MED25, D2HGDH, RNH1, ARL6IP4, TP53I11, CAPN5, TEAD3, PKN1, CHERP, USP36, MED16, CNN2, GFER, OAZ1, RASA4B, RHOT2, TMEM129, LZTR1, CCDC97, RHBDF1, LZTS2,
NOMO2, GAS6, PACS2, PRKCSH, CLCN6, SLC52A2, ATF4, COMT, CSNK1G2, AP1B1, PELI3, TAF1C, LGALS9, FBXW5, MC1R, R3HDM4, FASTK, RCN3, AGPAT1, SSH3, CYBC1, NRSN2, SREBF1, PLPPR2, ASB6
